Organism: Mus musculus
Source: DIANA-TarBase v9

Targets supported by HITS-CLIP (179):
Chd9, Rnf44, Jag1, Flrt2, Rnf19b, Xpo7, Tulp4, Hdlbp, Lnpep, Gns, Prdx1, Hipk3, Stab1, Eif4g1, Nrp2, Shisa5, Ptpra, Srrm2, Huwe1, Eefsec, Zfp292, Upf2, Frmd4b, Sik1, Preb,
Dock8, Pea15a, Fmr1, Rbm14, Fyb1, Tnfrsf21, Edem3, Pdia4, Itpripl2, Phf3, Dgkd, Prrc2c, Atp7a, Smarca4, Cntrl, Snx18, Cd47, Usp7, Nav1, Tpm1, Pcyt1a, Hipk2, Dglucy, Senp2, Osbpl8,
Msl2, Macf1, Prpf8, Rtn4, Slc15a3, Vps13a, Ptk2b, Aebp2, Stk4, Ptdss1, Bltp3b, Itga5, Usp34, Mtmr14, Rgl2, Lrrc58, Myo1f, Fbxl14, Creb3l2, Elavl1, Rlim, Csnk1d, Pik3r5, Arhgap9, Gpbp1,
Piezo1, Samd8, Gpr65, Med12, Dusp6, Ddx42, Cux1, Mbd6, Son, Elf1, Mat2a, Eif4a1, Maf, Reps2, Rap1gds1, Pik3ca, Ncoa3, Galnt7, Celf1, Actn1, Mpeg1, Zfc3h1, Pid1, Nlrp1b, Nfya,
Ly9, Bhlhe41, Csf2rb, Setd1b, Tlk1, Usp25, Gatad2b, Ppp3cb, Pias1, Furin, Ikbkb, Extl3, Ptbp1, Pnpla7, Litaf, Plec, Cpeb2, C9orf72, Srek1, Evl, Sec61a1, Rusc2, Edem1, Rc3h1, Zfp706,
Kat6a, Tnfsf12, Prpf3, Tm7sf3, Nptx1, Zfp646, Mrtfb, Rrbp1, Fmnl1, Usb1, St13, Cad, Pgs1, Sppl2a, Kmt2d, Tmf1, Map3k1, Ddx5, Cd81, Ulk2, Actn4, Sin3a, Nckap1l, Gtf3c2, Atp2a3,
Ndst2, Taok1, Pcnx1, Kmt2c, Rassf2, Acbd3, Rars1, Max, Pum2, Slc25a3, Ino80d, Zmiz1, Ep400, Nectin1, Mycbp2, Skp2, Mapk1, Gnb1, Ctnnd1, Ehd4, Zfhx3, Uggt1, Creb1, Gnptab, 2510009E07Rik,
Txndc9, Atp13a2, Ccnc, Abr

microRNA: mmu-miR-92a-1-5p
